GO term: choline transport
Species: Caenorhabditis elegans
Database: Gene Ontology annotations
Description: The directed movement of choline into, out of or within a cell, or between cells, by means of some agent such as a transporter or pore. Choline (2-hydroxyethyltrimethylammonium) is an amino alcohol that occurs widely in living organisms as a constituent of certain types of phospholipids and in the neurotransmitter acetylcholine.
Identifier: GO:0015871
Parent terms: is a nitrogen compound transport
Aspect: biological process
Evidence codes: IBA biological aspect of ancestor; IDA direct assay; IEA electronic annotation

Genes annotated directly (3):
- snf-6 (Sodium-dependent acetylcholine transporter): involved in, IDA PMID:15318222
- cho-1 (High-affinity choline transporter 1): involved in, IDA PMID:16763028; IBA
- C09D4.1 (putative MFS-type transporter C09D4.1): involved in, IEA
